# copper cell primordium

Organism: Drosophila melanogaster
Source: Alliance of Genome Resources curated wild-type expression

A(n) primordium that develops into some embryonic/larval copper cell. It develops from some posterior midgut primordium.

Genes expressed here (2):
- Ptx1 (Ptx1): (embryonic stage 11, RNA in situ); (embryonic stage 12, RNA in situ)
- Vha100-4 (Vacuolar H[+] ATPase 100kD subunit 4): (embryonic stage 11, RNA in situ); (embryonic stage 12, RNA in situ)

Identifier: FBbt:00005451
Synonyms: cuprophilic cell primordium
Parent terms: is a embryonic/larval midgut primordium; is a posterior endoderm derivative; part of late extended germ band embryo
